# 3'-phosphoadenosine 5'-phosphosulfate binding

Organism: Bos taurus
Source: Gene Ontology annotations
Aspect: molecular function
Evidence codes: IEA electronic annotation; ISS sequence or structural similarity

Binding to 3'-phosphoadenosine 5'-phosphosulfate (PAPS), a naturally occurring mixed anhydride. It is an intermediate in the formation of a variety of sulfo compounds in biological systems.

Genes annotated directly (4):
- UST (uronyl 2-sulfotransferase): enables, IEA
- SULT1A1 (sulfotransferase family, cytosolic, 1A, phenol-preferring, member 1): enables, ISS
- SULT1C3 (sulfotransferase family, cytosolic, 1C, member 3): enables, IEA
- CHST15 (carbohydrate sulfotransferase 15): enables, IEA

Identifier: GO:0050656
Synonyms: 3'-phosphoadenosine 5'-phosphosulphate binding; 3'-phosphoadenylyl-sulfate binding; adenosine 3'-phosphate 5'-phosphosulfate binding; PAPS binding; phosphoadenosine phosphosulfate binding
Parent terms: is a adenyl ribonucleotide binding; is a anion binding; is a sulfur compound binding
